# 950-5-BIK

Organism: Homo sapiens
Source: Enrichr library DepMap CRISPR GeneDependency CellLines 2023
Set type: genes whose CRISPR knockout reduces the fitness of a cancer cell line
Resource: https://depmap.org/

Genes (455):
ABCD1 ACOX1 ACSL3 ADAT2 ADAT3 ADSS2 AGR2 AIFM1 AKIRIN1 ALG6 ANKMY2 ANKRA2 ANKRD11 ANKRD17 ANKRD49 APH1A AQP12B ARF1 ARHGAP27 ARHGEF7 ARL4D ARMC5 ARPC2 ASCC3 BARD1
BAZ1B BCAP31 BCAR1 BIRC6 BLM BRAP BRAT1 BRCA1 BTAF1 C19orf25 C1orf122 C9orf78 CAD CAMLG CAND1 CARM1 CASC3 CCDC144A CCNC CDC25A CDC42SE1 CDCA3 CDH1 CDK13 CDK5RAP3
CDK6 CENPO CENPP CEP152 CEPT1 CERS2 CFAP410 CHCHD3 CHD8 CHTF18 CHTF8 CIT CKAP2L CMC1 CNIH4 CNN2 CNOT2 CNOT9 COL5A2 COL7A1 CORO6 COX11 COXFA4 CREBBP CSDE1
CSNK2A1 CTBP2 CTNNB1 CWC25 CYB5B CYB5R4 CYFIP1 DCAKD DDA1 DHODH DHX29 DLST DNAJB6 DNAJC2 DNAJC21 DNLZ DOLK DOLPP1 DPH2 DPH6 DPM2 DPM3 DPY30 DRGX DSCC1
DUSP4 DVL1 EDC4 EEFSEC EFR3A EHMT2 EIF3K EIF3L EIF5AL1 ELAVL1 EMC1 EMC4 ENO1 EPS8L3 ERCC6L EVPLL EXOC8 EXTL3 FAF2 FAM25A FAR2 FBLIM1 FBXO11 FCHO2 FEV
FGFR1OP2 FITM2 FKBPL FLII FOSL1 FOXO3 FZD5 GALE GANAB GCN1 GET1 GET4 GGNBP2 GLMN GLRX5 GMNN GNA13 GNPNAT1 GOLGA8N GOLGA8R GPI GPRC5A GRK2 GTF3C6 H2AC25
H2BC26 H3C11 HAP1 HEMK2 HNF1B HNRNPF HOXC5 HSBP1 HSD17B10 HSD17B4 HSF1 HSPA14 HUS1 ID1 IDH3A IFNA21 ILK IMMT IMPDH2 INTS10 INTS14 ISL1 ITGA1 ITGA3 ITGB1
KATNB1 KDM8 KGD4 KHDRBS1 KIF14 KLF16 KLF5 KLHDC8A KMT2D KPNA2 KRABD5 KRAS KRT33A KRTAP10-9 KRTAP12-4 KRTAP5-3 KRTAP9-6 KRTCAP2 LARP1 LCE3A LGALS9B LIG1 LPCAT3 LRRC37A3 LST1
LTBP2 LYPLA1 MAEA MANF MARCHF5 MARK2 MBTPS2 MED15 MED16 MED19 MED23 MED24 MEMO1 MESD METTL1 MGAT1 MIMS1 MIX23 MMGT1 MOGS MPRIP MRE11 MRPL12 MRPL14 MRPL18
MRPL46 MRPL47 MRPL50 MRPL58 MRPS2 MRPS35 MRPS6 MT2A MTCH2 MTRFR MYBL2 MYL6 MYO15A NAA30 NCKAP1 NCOA6 NDE1 NPEPPS NR2C2AP NR6A1 NRDC NSMCE1 NSMCE2 NUP188 NUP35
NUP37 NUP58 NXT1 ODR4 ONECUT3 OR4C46 OR4N5 OR6C6 ORC3 PAQR6 PARD3 PARD6B PARS2 PAXIP1 PCBD2 PCGF1 PCNX3 PDCL PDE12 PEX1 PEX10 PEX11B PEX12 PEX13 PEX19
PEX2 PEX26 PEX3 PEX39 PEX5 PEX6 PGM3 PGP PHF12 PHF20 PIAS1 PIGH PIGY PIK3R4 PITRM1 PKN2 PLEKHM1 PMM2 PMVK PNISR POLE3 POM121 PORCN POT1 PPIH
PPP1R35 PPP2R2A PPP6C PQBP1 PRDM10 PRORP PSMG1 PSTK PTAR1 PTBP1 PTDSS1 PTGES3 PTK2 PTOV1 PTPN1 PYM1 QRSL1 RAB10 RAB6A RAB7A RABIF RAC3 RANBP1 RARS2 RBIS
RBM15 RBM18 RBM34 RFK RHOA RMI2 RNASEH2C RNF146 RPIA RPRD1B RPRD2 RRAGA RRAGC RTRAF SAMD4B SCAF1 SCAF4 SCAND1 SCARF1 SCP2 SEPHS2 SEPTIN9 SETD2 SFTA2 SIGLEC11
SKIC2 SLC16A5 SLC25A26 SLC25A38 SLC2A1 SLC39A10 SLC39A9 SLC4A7 SNRNP48 SNRPA SOX10 SOX9 SPTLC2 SREBF1 SREK1IP1 ST3GAL1 STAG2 STIP1 STT3A SUPT3H TACC3 TADA1 TADA2A TAF13 TAF1D
TAFAZZIN TBL1XR1 TCF7L2 TEAD1 TEAD3 TEDC1 TEDC2 TEN1 TENT4B TGIF1 THAP12 THAP7 TIMM17A TIPARP TIPRL TKT TLCD3B TLE3 TNPO1 TOX4 TPH2 TPRKB TRIR TRMT10C TRMT6
TSC22D2 TSEN34 TTC7A TUFM UAP1 UBA5 UBA6 UBE2G2 UBE2H UBE2K UBE2V1 UBE2Z UBE3D UBE4B UBIAD1 UCHL5 UFL1 UFM1 UFSP2 UGP2 UMPS UNC45A UNC50 UQCRQ USE1
UTP14A UXS1 VCF2 VPS4A VPS4B VTI1B WASF2 WASHC2C WDR26 WDR4 WDR73 WLS WWTR1 XBP1 XRCC2 YAP1 YEATS2 YME1L1 YTHDF2 ZBTB7A ZBTB7B ZC3H10 ZC3H15 ZC3H3 ZFAND3
ZFP36L1 ZNF217 ZNF479 ZNF575 ZZZ3
